Organism: Sus scrofa
Source: Gene Ontology annotations
Aspect: cellular component
Evidence codes: IEA electronic annotation

Genes annotated directly (2):
- ITGAV: part of, IEA
- ITGB5: part of, IEA

GO term: integrin alphav-beta5 complex
An integrin complex that comprises one alphav subunit and one beta5 subunit.
Identifier: GO:0034684
Synonyms: alphav-beta5 integrin complex
Parent terms: is a integrin complex
